Relations of Homo sapiens FBXO32 in MSigDB transcription factor motif sets, through Pathway Commons

FBXO32 has its expression controlled by FOXO4 [PMID 15109499, 15125842, 15531760, 20921137, 21389279, 22094330]; GFI1; HOXA9; LEF1; MEIS1; MYOD1; POU6F1; SREBF1; TCF3; ZNF423.